Organism: Homo sapiens
Source: Alliance of Genome Resources disease annotations
Evidence codes: IAGP association of genotype and phenotype; IEA electronic annotation

Associated genes (6):
- GJA1 (gap junction protein alpha 1): implicated, IAGP PMID:25168385
- KRT9 (keratin 9): implicated, IAGP PMID:7512862
- TUFT1 (tuftelin 1): implicated via orthology, IEA based on Tuft1 (Mmu)
- SLURP2 (secreted LY6/PLAUR domain containing 2): implicated via orthology, IEA based on Slurp2 (Mmu)
- JUP (junction plakoglobin): implicated, IAGP PMID:10902626
- SLURP1 (secreted LY6/PLAUR domain containing 1): implicated, IAGP PMID:11285253

Further genes annotated to more specific terms (19):
AAGAB AQP5 CTSC DSG1 DSP GJB2 KANK2 KRT1 KRT14 KRT16 KRT6C LTV1 MBTPS2 PERP RHBDF2 SERPINB7 SNAP29 TRPV3 WNT10A

Disease: palmoplantar keratosis
A keratosis characterized by abnormal thickening of the palms and the soles.
Identifier: DOID:3390
Synonyms: Hyperkeratosis Palmaris et Plantaris; Keratosis Palmaris et Plantaris; Palmoplantar Keratoderma; Palmoplantar Keratodermas; palmo-plantar keratodermas; Palmoplantar Keratoses
Parent terms: is a keratosis; is a Genetic Skin Diseases
Child terms with annotated genes: nonepidermolytic palmoplantar keratoderma (9); Bart-Pumphrey syndrome (1); CEDNIK syndrome (1); punctate palmoplantar keratoderma (1); mal de Meleda (1); inflammatory poikiloderma with hair abnormalities and acral keratoses (1); keratosis palmoplantaris striata (3); Vohwinkel syndrome (1); palmoplantar keratoderma-deafness syndrome (1); palmoplantar keratoderma-esophageal carcinoma syndrome (1); Naegeli-Franceschetti-Jadassohn syndrome (1); Schopf-Schulz-Passarge syndrome (1); mutilating palmoplantar keratoderma with periorificial keratotic plaques (3); Papillon-Lefevre disease (1); Diffuse Palmoplantar Keratoderma (4); Alopecia Congenita Keratosis Palmoplantaris (1)
